BL5990 (ZNF592)
Homo sapiens, Harmonizome dataset NURSA Protein Complexes

Set type: protein complex
Association: protein-protein complex associations by identification of protein in complex recovered using IP-MS
Measurement: protein complex by immuno-precipitation followed by mass spectrometry

Genes (431):
SETD1A GCN1 SF3B3 PPP2R1A ELOC MRPS7 DYNC1H1 TUBB6 HNRNPF HNRNPU H1-3 PARP1 EIF4A3 MSH6 ABCF1 IRF2BP2 RFC5 MCM2 HSPA9 H2AC8 XRCC6 DKC1 ZNF185 SF3B1 RPS3
EEF1A2 RPAP3 DDX60 TCOF1 SEPTIN9 HNRNPA1 DDB1 RPS24 PARP9 TMPO SYNCRIP MRGBP KPNB1 RPS13 DDX3Y INTS7 RPL6 ZNF592 RIF1 PRDX2 MTA1 CBX4 CCT6A PRPF8 DBT
DTX3L PLOD3 SEPTIN2 SYDE1 WDFY3 MBD2 RPS6 DDX52 CSTF3 CLASP2 FLNB GTF3C2 IQGAP1 FHL2 SNRPD3 MTA2 KIF2C PATL1 HIRA RFC4 TOP1MT CDC42BPA RING1 SRCAP RPS14
MYL6 HNRNPM RPS15A PIAS2 MCM6 FASN ALYREF MYH9 ACTL6A MYL3 NFATC2IP NOP9 GTF2I NUMA1 NOP58 KDM1A MYH14 RPS27A CPSF3 HSPA5 UBN1 SRSF7 KGD4 CNOT10 VIM
ERC1 DIDO1 U2AF2 INTS2 TRIM28 MAGED2 RPS25 CSTA PPIB DNAAF10 GTF3C5 INTS6 EEF1D AP3S1 RND2 PRRC2C OGDH INTS1 DDX3X GAR1 INTS4 PHGDH DAP3 CCT2 HSP90AA1
NHP2 HNRNPH2 ARHGEF7 HDAC2 ACTB ACTR2 PLOD1 DSG1 RAB7A EPRS1 MYO1B ZNF106 PCNT RRP1 MCM4 CALM3 RPLP1 INTS11 RPL10A MYL9 ZNF532 P4HB DDX21 INTS13 PPFIA1
TMOD3 MYL12A WDR5 HNRNPR INTS12 TRIM21 SEPTIN10 LGALS3BP WIZ GAPDH HSPB1 ARHGEF2 TPX2 TOP2B RPL29 DBN1 DNM2 NAT10 CLTCL1 SEC16A DDX5 ELOA TSPYL2 YWHAG INTS15
INTS5 SEPTIN8 DNAJA1 GIT2 XPO1 ARF1 KIF5C SEPTIN7 RBMXL1 HNRNPC TUBA1B INTS9 LIMA1 PHC3 TFAP4 ARPC1B TANC1 MSH2 BAG2 MYH10 PCBP1 TAF6 FIP1L1 TUBB4B CSTF1
CPSF6 ACTC1 HOMEZ KIF23 WDR33 ACTN3 SPTAN1 TBL1XR1 RBM39 VPS72 RACGAP1 MX1 WTAP C9orf40 G3BP2 IMP3 NOP10 UBN2 TOP2A P4HA1 ZMYND8 SIN3A NUP153 DLD RPS16
RBBP4 CABIN1 HSPA1L RRN3 RBM33 IRF2BP1 RFX5 RPLP0 URI1 RFC3 RUVBL1 RPS4Y1 FLII BOD1L1 MATR3 PUM1 EIF4A2 IGFBP3 FBL POLDIP3 HCFC1 SMARCC2 SNRNP40 FLNA GTF3C1
INTS10 DLAT RPL11 COPZ1 RPL21 H1-10 DDX39A NOLC1 RFXAP RPL7 RPS3A PIH1D1 RBM25 CNOT7 SF3B2 PRDX6 DMAP1 HSP90AB1 PFDN2 CTTN PCBP2 TRRAP CSTF2 MDC1 CNOT12
ZNF598 ASF1A SNU13 TUBB PDRG1 NPM1 NCOR1 SRP14 RPL14 ACTBL2 RPL8 GRB10 EIF3F CEP44 GATAD2A DNAH2 TPM1 RPL22 ZNF687 DDX17 H2BC10 SNRPD2 PFKP RNF216 ACTN4
CAPZB PDXDC1 PTBP1 CNOT1 RAB1B DDX23 ELAVL1 LRRFIP1 WDR82 EDC4 PRRC2A AHNAK NONO RPL12 RAVER1 U2AF1 SNRNP200 NELFB POLR2A CSNK2A1 PRKDC MAP2K2 EFTUD2 CAPRIN1 TUBB3
GIT1 S100A9 RPS7 BRD4 NR4A1 PUF60 DHX15 ACTA1 NUCLEOLIN CCT4 HDAC1 EMSY SPTBN1 TUBA3E DLST DDX50 NDRG1 OGDHL RCOR3 CRBN FTSJ3 RPS18 ABT1 PHF21A PABPC1
HSPA8 TARDBP MYO1C TAF9 RFC1 RCOR1 MKI67 RPLP2 PRPF4 RPS4X EIF4B HNRNPK ARPC5 RASGRF1 LAD1 LMNA FRYL CKAP5 POLR2E TPR ELOB SYMPK SEPTIN6 HTATIP2 LAS1L
EEF1A1 TOP1 CPSF2 RPL7A HNRNPAB BMI1 HMG20B SPEN PPFIA4 RPS2 RFC2 DCD CHD4 SFPQ HOMER3 HLTF HSPD1 LYZ PPP2CA CLASP1 FLNC EPM2A RPL13 HSPA6 CHMP2A
SP1 RPL19 RNF2 RBBP7 MYO6 HSP90B1 SLTM ARCN1 PPP1R12A RPS8 C4B SPTBN2 HSPA1B MGA DSP CPSF1 CCT7 LCN1 ANLN ANXA2 RUVBL2 TRIP13 CAPZA1 RAD50 NOP56
DHX9 ARID2 HRNR YBX1 CLTC KIFC1
